Relations of Homo sapiens BSX in curated interaction databases, through Pathway Commons

BSX interacts with NPM1 (IntAct/BioGRID) [PMID 30021884]; RARA (BioGRID) [PMID 30021884].